lymphocyte
Homo sapiens, Harmonizome dataset GeneRIF Biological Term Annotations

Any of the colorless weakly motile cells originating from stem cells and differentiating in lymphoid tissue (as of the thymus or bone marrow) that are the typical cellular elements of lymph, include the cellular mediators of immunity, and constitute 20 to 30 percent of the white blood cells of normal human blood. (BRENDA Tissue and Enzyme Source Ontology, BTO_0000775)

Set type: biological term
Association: gene-biological term associations from literature-supported statements describing functions of genes
Measurement: association by literature curation

Genes (366):
ABCB1, ADA, ADCYAP1, ADIPOQ, ADORA2A, AGRP, AIM2, AKAP9, AKT1, ALDH5A1, AOC3, APBB1IP, APOA4, AR, ARHGAP4, ARID3A, ATP1B3, BAX, BBC3, BCL6, BDNF, BECN1, BTLA, C3, CACNA1F,
CALCA, CARD11, CASP8, CAV1, CCL1, CCL17, CCL19, CCL2, CCL20, CCL21, CCL24, CCL5, CCND3, CCR4, CCR5, CCR6, CCR7, CD160, CD163, CD19, CD1B, CD274, CD276, CD28, CD34,
CD38, CD4, CD40, CD40LG, CD44, CD5, CD52, CD53, CD55, CD58, CD59, CD69, CD80, CD81, CD8A, CD93, CD99, CDH1, CDH5, CDKN1A, CDKN2C, CEACAM1, CFLAR, CFTR, CREB1,
CRISP3, CRP, CTLA4, CTSB, CTSL, CTSW, CUL1, CXCL1, CXCL10, CXCL11, CXCL12, CXCL13, CXCL16, CXCL8, CXCL9, CXCR3, CXCR4, CYBA, CYP2E1, CYTIP, DCLRE1C, DOCK2, DPP4, DPP8, DPP9,
DPYSL2, DRD3, DRD5, DUSP2, EBAG9, EDC4, EDN1, EIF3A, ELANE, ELMO1, ENPP1, ERBB2, ERCC2, ESR1, FAS, FASLG, FCER2, FCGR3B, FCN1, FERMT3, FGF2, FMR1, FOXO1, FOXO3, FOXP3,
GATA3, GCSAM, GIMAP1, GIMAP4, GIMAP5, GIT2, GPX4, GRK2, GRM1, GRM5, GSK3B, GZMA, GZMB, H2AX, HCLS1, HCST, HLA-A, HLA-C, HLA-G, HMGB1, HNRNPK, HOXB4, HSP90AA1, HSPA1A, HSPA4,
HSPB1, ICAM1, IDE, IDO1, IFI44L, IFNA1, IFNG, IFNL4, IGF1R, IGF2, IGF2BP3, IKBKB, IKZF1, IL10, IL13, IL15, IL15RA, IL16, IL17A, IL1B, IL2, IL21, IL22, IL2RA, IL2RG,
IL32, IL6, IL6ST, IL7, IL7R, IMPDH2, IQGAP1, IRF7, ITGA2, ITGA4, ITGAL, ITGAM, ITGB1, ITGB2, ITGB7, ITPR1, JAG1, JUN, KCNA3, KDR, KLK6, KLRK1, KPNA2, LAMP2, LCK,
LCP1, LCP2, LEF1, LGALS1, LIF, LY6E, LY6K, LY75, MADCAM1, MAGEC2, MAP3K8, MAPK1, MAPK14, MAPK3, MARF1, MCAM, MCL1, MCM2, MECP2, MICA, MIF, MIR150, MIR21, MKI67, MLANA,
MME, MMP2, MMP9, MPO, MPZL2, MRC1, MTOR, MUM1, MYH9, NCR1, NCR2, NCR3, NECTIN2, NECTIN3, NEU1, NGF, NHEJ1, NOTCH1, NOTCH2, NPAT, NR3C1, NR3C2, NRAS, NT5E, OGG1,
OGT, ORAI1, ORMDL3, PAX5, PDCD1, PDCD1LG2, PIK3CA, PIK3R1, PIM1, PITPNC1, PLAC1, PLAUR, PLCG1, PLEK2, PLEKHG2, PMAIP1, PMEL, POU2AF1, POU2F2, PPIB, PPP3R1, PRDM1, PRF1, PRKCD, PRKCQ,
PRKDC, PRL, PRLR, PRTN3, PTEN, PTGS2, PTPN22, PURA, PYCARD, RAC1, RACGAP1, REL, RELA, RFX5, RFXAP, RHOA, RLN2, ROCK1, RORC, RPSA, S1PR1, S1PR4, S1PR5, SATB1, SCGB2A2,
SELE, SELENOK, SELL, SELPLG, SERPINB9, SGPL1, SH2D1A, SH2D2A, SHARPIN, SHH, SIGLEC1, SIGLEC10, SIVA1, SLAMF1, SLAMF7, SLC16A1, SOCS1, SOD1, SPNS2, SPP1, ST6GAL1, STAB1, STAT1, STAT3, STMN1,
STX11, TAAR1, TAPBP, TBX21, TCN1, TEC, TERT, TFRC, TGFB1, TMED1, TNC, TNF, TNFRSF13C, TNFRSF14, TNFRSF17, TNFRSF6B, TNFRSF8, TNFSF11, TNFSF13B, TNFSF15, TNFSF4, TP53, TPBG, TPI1, TRD,
TRIM22, TRIM5, TTK, TXN, TYK2, TYR, TYROBP, USP36, VAV1, VCAM1, VEGFA, VPREB3, WAS, WT1, XIAP, ZNF304
